cfa-miR-190b
Canis lupus familiaris, miRDB v6.0

Method: targets predicted by MirTarget, scored from 50 to 100; a score above 80 is most likely real

Predicted targets, score 80 to 90 (34):
LOC480600, SYNJ1, MAGOHB, ZBTB41, ZNF527, C27H12orf60, STXBP3, TRPS1, ICA1L, AP1S2, NBEA, GPHN, PAX5, SDCBP, BLTP3B, TRAM1L1, KLHL36, BTF3L4, SIKE1, DEPDC5, SLITRK1, SMC6, FRMD4B, GSTCD, CEP57,
DMD, CDH12, PPTC7, STK38L, NRG3, ZNF133, COL6A6, KCNB1, F2R

Predicted targets, score 90 to 100 (20):
- ARPC5 (actin related protein 2/3 complex subunit 5)
- BACH2 (BTB domain and CNC homolog 2)
- CHD7 (chromodomain helicase DNA binding protein 7)
- EPC2 (enhancer of polycomb homolog 2)
- FGF14 (fibroblast growth factor 14)
- FNDC3A (fibronectin type III domain containing 3A)
- HCN1 (hyperpolarization activated cyclic nucleotide gated potassium channel 1)
- HECA (hdc homolog, cell cycle regulator)
- KCNQ5 (potassium voltage-gated channel subfamily Q member 5)
- LOC487977 (cell surface glycoprotein CD200 receptor 1)
- NEUROD1 (neuronal differentiation 1)
- NLGN1 (neuroligin 1)
- PGR (progesterone receptor)
- PKIB (cAMP-dependent protein kinase inhibitor beta)
- SAMD4A (sterile alpha motif domain containing 4A)
- SLC6A14 (solute carrier family 6 member 14)
- TBC1D15 (TBC1 domain family member 15)
- TDRD5 (tudor domain containing 5)
- TRIM36 (tripartite motif containing 36)
- YTHDF3 (YTH N6-methyladenosine RNA binding protein F3)

Transcript models since retired from RefSeq, score 80 or more (133):
XM_014114788, XM_005627039, XM_014112634, XM_005632319, XM_014112930, XM_005616767, XM_005641030, XM_014115972, XM_014115978, XM_005633257, XM_014111553, XM_005618606, XM_014119448, XM_005615667, XM_005619241, XM_014111343, XM_014111557, XM_542656, XM_546269, XM_014119229, XM_005633255, XM_014110384, XM_005626478, XM_014115975, XM_005615606,
XM_005639928, XM_014109247, XM_005641032, XM_859395, XM_014119579, XM_005627035, XM_014111344, XM_005618610, XM_005618609, XM_014107203, XM_005640081, XM_538149, XM_014111342, XM_005632268, XM_014118592, XM_014111347, XM_014121604, XM_536248, XM_014115976, XM_014118028, XM_014112408, XM_005615609, XM_014111554, XM_014112633, XM_005637005,
XM_005618605, XM_005615611, XM_535589, XM_014113158, XM_014117722, XM_539997, XM_005615605, XM_005632267, XM_014111017, XM_014111556, XM_005627037, XM_014112265, XM_005627034, XM_005615604, XM_005628836, XM_014107205, XM_014118027, XM_003432556, XM_005615607, XM_005641037, XM_014113157, XM_014115974, XM_005637155, XM_014115449, XM_014113871,
XM_014109679, XM_005634747, XM_014109680, XM_005622461, XM_005615603, XM_014112264, XM_014118155, XM_005622295, XM_859342, XM_005635524, XM_014119450, XM_014111346, XM_545600, XM_848148, XM_014111555, XM_014109250, XM_014111016, XM_014118109, XM_014111018, XM_014117630, XM_005618186, XM_014110385, XM_005635468, XM_014109683, XM_014113156,
XM_005621128, XM_014118591, XM_014115973, XM_005628837, XM_014113457, XM_005634746, XM_014113873, XM_014107200, XM_005619201, XM_005631982, XM_014112167, XM_005618608, XM_014109248, XM_005638688, XM_014111349, XM_846752, XM_014109681, XM_014112170, XM_005628831, XM_014110383, XM_005628830, XM_005632318, XM_014113872, XM_014111552, XM_005641038,
XM_005618607, XM_014115971, XM_014107201, XM_014118154, XM_014107742, XM_005641029, XM_014109682, XM_014107375
